Relations of Homo sapiens CELA1 in MSigDB transcription factor motif sets, through Pathway Commons

CELA1 has its expression controlled by JUN; LEF1; NFE2; NFE2L2; PTF1A; TLX2.